# monosaccharide transport

Organism: Homo sapiens
Source: Harmonizome dataset GO Biological Process Annotations 2015
Set type: biological process

The directed movement of monosaccharides into, out of or within a cell, or between cells, by means of some agent such as a transporter or pore. Monosaccharides are the simplest carbohydrates; they are polyhydric alcohols containing either an aldehyde or a keto group and between three to ten or more carbon atoms. They form the constitutional repeating units of oligo- and polysaccharides. (Gene Ontology, GO_0015749)

Genes (75):
AAAS, AKT1, BRAF, DRD1, EDN1, EDNRA, FABP5, G6PC1, G6PC2, G6PC3, GCK, GCKR, GH1, HK1, HK2, HK3, HNF1A, INS, KLF15, M6PR, NUP107, NUP133, NUP153, NUP155, NUP160,
NUP188, NUP205, NUP210, NUP214, NUP35, NUP37, NUP42, NUP43, NUP50, NUP54, NUP58, NUP62, NUP85, NUP88, NUP93, NUP98, PLA2G1B, POM121, PPARD, PPBP, PRKAG3, RAB4B, RAE1, RANBP2, SEH1L,
SESN2, SLC23A1, SLC23A2, SLC2A1, SLC2A10, SLC2A12, SLC2A14, SLC2A2, SLC2A3, SLC2A4, SLC2A5, SLC2A6, SLC2A8, SLC2A9, SLC37A4, SLC5A1, SLC5A2, SORBS1, SORT1, STXBP3, STXBP4, TPR, TSC1, TSC2, YES1

Link: http://amigo.geneontology.org/amigo/term/GO:0015749
